Organism: Homo sapiens
Source: Gene Ontology annotations
Aspect: biological process
Evidence codes: IBA biological aspect of ancestor; IDA direct assay; IEA electronic annotation; IMP mutant phenotype; ISS sequence or structural similarity

Genes annotated directly (15):
- AFDN (afadin, adherens junction formation factor): involved in, IMP (occurs in endothelial cell) PMID:25893857
- CD47 (CD47 molecule): involved in, IDA PMID:15383453; IEA; IBA
- CITED2 (Cbp/p300 interacting transactivator with ED-rich tail 2): involved in, ISS; IEA
- FSTL3 (follistatin like 3): involved in, IDA PMID:16336961
- FUT3 (fucosyltransferase 3 (Lewis blood group)): involved in, IMP PMID:11058871
- FUT7 (fucosyltransferase 7): involved in, IMP PMID:18553500
- HTN1 (histatin 1): involved in, IDA PMID:25903106; IDA PMID:28751526
- MAGI1 (membrane associated guanylate kinase, WW and PDZ domain containing 1): involved in, IDA PMID:20298433
- MEGF10 (multiple EGF like domains 10): involved in, IMP (occurs in myoblast) PMID:31267131
- NODAL (nodal growth differentiation factor): involved in, IMP PMID:21116837
- PKP1 (plakophilin 1): involved in, IMP PMID:23444369; IMP PMID:29678907; ISS; IEA
- PKP3 (plakophilin 3): involved in, IMP PMID:29678907; ISS; IEA
- RNASE10 (ribonuclease A family member 10 (inactive)): involved in, ISS
- SIRPG (signal regulatory protein gamma): involved in, IDA PMID:15383453
- YWHAG (tyrosine 3-monooxygenase/tryptophan 5-monooxygenase activation protein gamma): involved in, IMP PMID:29678907

Further genes annotated to more specific terms (279):
CD44, CEACAM6, F11R, PLAUR, IL12B, NFKBID, CD80, CHST2, IL36B, XCL1, PDPN, GP6, NCK2, SMARCE1, ETS1, SMARCC2, BRD7, VNN1, ZMIZ1, FGB, SLC7A1, PCK1, RARA, FBXO38, IL12RB1,
HLA-DRB3, IL2RA, ICOSLG, IL4I1, VSIR, CD4, PRKCZ, TNFSF11, DENND6A, SOCS5, ZBTB16, CD55, SELP, CHST4, ELANE, ITGA4, EP300, FADD, CD70, SIRPA, CD160, NCKAP1L, VCAM1, FYN, SOCS1,
ARID2, RASGRP1, FOXA2, CD6, ZP4, SIRPB1, EBI3, IL6, CCL5, SMARCD2, IL12RB2, ARID1B, LGALS9, PNP, NFKBIZ, NLRP3, MALT1, LEP, IL12A, RHOA, TNFSF4, SRC, GCNT2, BRD2, FOXO3,
MDK, IL4, NOD2, HHLA2, GLI3, ANXA1, CCL21, YES1, SHH, SOX13, TGFBR2, PTPN6, CD27, HLA-DOA, TNFRSF14, LCK, KAT5, HLA-DRB5, MFSD2B, IL6R, MIR92A1, HAVCR2, SMARCA2, CCL2, IL23A,
HLA-DPB1, PTPN11, CX3CL1, TNFSF9, GPR65, PIEZO1, HLA-DPA1, FGA, IRAK1, LILRB2, EMILIN2, IL7R, RUNX1, PDPK1, CCDC88B, CTSG, CD86, HSPD1, IL23R, TYK2, MTOR, CCL19, EPHA4, OPA1, SMARCC1,
CD276, GATA3, HSPH1, CCR2, RHOH, DUSP10, XBP1, IL2RG, IL15, CLECL1, HLA-DRB1, FOXA1, HLA-E, SMAD7, SART1, EPO, HMGB1, ZBTB1, CD209, CARD11, HLA-DQA2, SOX12, ADAM8, ZAP70, FOXP3,
TFRC, PRKAA1, TGFB1, IGF1, PTK2, DPP4, ABL2, GCNT1, EFNB2, IL18, HLA-A, NKAP, IHH, RASAL3, CD40LG, IL10, HTR2A, JAK2, HLA-DQA1, SELE, IL6ST, HLA-DRA, CXCL13, CBFB, ST3GAL4,
FGG, PTPRC, ZBTB7B, HLA-DMB, ACTB, CD46, NCK1, SMARCA4, MIR30B, PPP3CA, ITGB2, SLAMF1, CD28, ICOS, LEF1, VAV1, SKAP1, GLI2, TRAF6, JAK1, CTNNB1, PTPRU, KLHL22, B2M, ACTL6B,
IL2, SERPINF2, HLA-DQB1, CD24, KLRK1, PHF10, IL21, FCHO1, ALOX5, HAS2, RAG1, TNF, MIR21, NFAT5, IL1A, CAV1, DOCK8, HLA-G, LILRB4, RELA, AMBRA1, HLA-DOB, FLOT2, CD274, PIK3R6,
ACTL6A, PYCARD, PRKCQ, AGER, TJP1, LYN, PTPN23, CD1D, SMARCD1, SOX4, AKT1, BMI1, AIF1, BRD4, CYRIB, BCL6, TNFRSF13C, CD81, TNFSF14, IGFBP2, IL1B, ZP3, CD3E, NR4A3, KLHL25,
SMARCB1, MMRN1, PLPP3, AP3B1, TESPA1, CSK, CR1, ADAM19, MAP3K8, ARID1A, FUT4, THY1, HLA-DRB4, CCR7, NR5A2, PODXL, ANK3, PBRM1, HLA-DMA, CD5, ABL1, IGF2, IL7, RUNX3, TMIGD2,
PIK3CD, BMP7, HLA-DQB2, SMARCD3

GO term: positive regulation of cell-cell adhesion
Any process that activates or increases the rate or extent of cell adhesion to another cell.
Identifier: GO:0022409
Synonyms: up regulation of cell-cell adhesion; up-regulation of cell-cell adhesion; upregulation of cell-cell adhesion
Parent terms: is a regulation of cell-cell adhesion; is a positive regulation of cell adhesion
Regulates: positively regulates cell-cell adhesion
Child terms with annotated genes: positive regulation of cell-cell adhesion mediated by integrin (7); positive regulation of homotypic cell-cell adhesion (19); positive regulation of heterotypic cell-cell adhesion (13); positive regulation of calcium-independent cell-cell adhesion (1); positive regulation of leukocyte cell-cell adhesion (248); positive regulation of homophilic cell adhesion (1); positive regulation of cell-cell adhesion mediated by cadherin (9)
